Organism: Homo sapiens
Source: Harmonizome

PMC2795439__F1: AR, EGFR, STAT3
  Androgen-receptor signalling in normal prostate and PCa (Pathway Figure Optical Character Recognition, )
PMC2696125__F2: BAD, BAX, BID, BIK
  Docosanoids are multifunctional regulators of neural cell integrity and fate: significance in aging and disease (Pathway Figure Optical Character Recognition, )
PMC3081620__F1: SMAD2, SMAD4, TF
  Representative cascade of the TGFB pathway (Pathway Figure Optical Character Recognition, )
PMC3159004__F2: C2, IRF3, NFATC1
  TLR-independent innate immune responses (Pathway Figure Optical Character Recognition, )
PMC3185727__F1: AGO2, DGCR8, DROSHA
  Illustration of the endogenous RNAi pathway and therapeutic mimics (Pathway Figure Optical Character Recognition, )
PMC2764635__F3: BRAF, EGF, EGFR, RAF1
  New model of EGF activated ERK pathway: This is a schematic of our new model of the EGF activated ERK pathway which was developed from the original [] EGF model (Pathway Figure Optical Character Recognition, )
PMC3228878__F1: AKT1, LRP1, LRP5, LRP6, SRC
  Several types of TG2-containing adhesive / signaling complexes present on the cell surface (Pathway Figure Optical Character Recognition, )
PMC2193446__F7: PAK1, PI3, RAC2
  The hypothesized biochemical pathway responsible for the hyperproliferative phenotype of Nf1 +/- mast cells in response to SCF (Pathway Figure Optical Character Recognition, )
PMC3068086__F5: CDK2, CDK7, MAL2, PCNA
  Coordinately up-regulated cell cycle genes in CD8+ T cells from the VIR group (VIR versus BDL) illustrated in cell cycle pathway from Kyoto Encyclopedia of Genes and Genomes (KEGG; http://www.genome.jp/kegg/) (Pathway Figure Optical Character Recognition, )
PMC1143566__F2: DHH, IHH, SHH, SMO, SUFU
  A schematic diagram for the hedgehog (HH) signaling pathway (Pathway Figure Optical Character Recognition, )
PMC1440308__F6: GATA3, IL4R, STAT1, STAT4, STAT6
  Alternative Th network (Pathway Figure Optical Character Recognition, )
PMC2424294__F2: CRAT, EPOR, HRAS, PTEN, TGFA, TSC2
  Induction and lifetimes of signal transduction proteins (and their mRNAs) at various positions in signal transduction networks (Pathway Figure Optical Character Recognition, )
PMC3057561__F1: IL21, IL27, RORC, STAT3
  Human Th17 differentiation: IL-1 signaling appears to cooperate with a pathway driven by TGF-B+ IL-6/IL-21/IL-23 to induce human Th17 cells, associated with expression of ROR-c and Stat3 (Pathway Figure Optical Character Recognition, )
PMC3160333__F2: BHMT, DMGDH, SARDH
  One Carbon Metabolism in SAR11 Pelagic Marine Bacteria (Pathway Figure Optical Character Recognition, )
PMC2908016__F2: AR, CD28, CD4
  Therapeutic HPV vaccines (Pathway Figure Optical Character Recognition, )
PMC2593006__F3: ARC, BDNF, MTOR
  Signalling pathways underlying neuronal survival and cognitive performance (Pathway Figure Optical Character Recognition, )
PMC3132567__F8: EGF, EGFR, HIF1A, VHL
  Cross-talk between Epidermal Growth Factor Receptor and Hypoxia-inducible Factor-1A Signal Pathways Increases Resistance to Apoptosis by Up-regulating Survivin Gene Expression (Pathway Figure Optical Character Recognition, )
PMC3065553__F5: CYP2C9, CYP2D6, CYP3A4, UGT2B7
  Metabolic pathway for pitavastatin (Pathway Figure Optical Character Recognition, )
PMC2206000__F2: BAD, BAX, FAS
  Molecules and pathways implicated in sulfur mustard (SM)-induced apoptosis (Pathway Figure Optical Character Recognition, )
PMC2807379__F8: GLI1, GLI2, GLI3, PTCH1, SMO, SUFU
  Nephronophthisis: Disease Mechanisms of a Ciliopathy (Pathway Figure Optical Character Recognition, )
PMC1913098__F1: LIF, LIFR, PIAS3, SOCS3, STAT3
  Sensitivity Analysis of Intracellular Signaling Pathway Kinetics Predicts Targets for Stem Cell Fate Control (Pathway Figure Optical Character Recognition, )
PMC1975829__F1: EPX, ITGAM, TLR7
  Viral infections: beneficial role of eosinophils (Pathway Figure Optical Character Recognition, )
PMC3193406__F1: BCR, CD40, LTBR, RELA, RELB
  Canonical and non-canonical NFKB signaling pathways (Pathway Figure Optical Character Recognition, )
PMC3056141__F1: AIM2, FADD, IL13, IRF3, TBK1, TRAF3
  DNA-mediated activation of innate immune signaling (Pathway Figure Optical Character Recognition, )
PMC3121899__F3: CAV1, PC, RAC1
  Cartoons of PAR-1-dependent signaling by APC and thrombin in endothelial cells when EPCR is either free or occupied by protein C (Pathway Figure Optical Character Recognition, )
PMC2993603__F1: BMP6, GDF15, LIF, STAT3, TMPRSS6, TWSG1
  A tincture of hepcidin cures all: the potential for hepcidin therapeutics (Pathway Figure Optical Character Recognition, )
PMC2561291__F5: MYD88, TBK1, TRAF6
  Signaling Flux Redistribution at Toll-Like Receptor Pathway Junctions (Pathway Figure Optical Character Recognition, )
PMC2950751__F9: IRS1, MTOR, SMAD2, SMAD3
  Summary schematic illustrating the adaptations of select genes of the IGF-1/PI3K/Akt pathway involved in protein synthesis and degradation analyzed in the plantaris muscle (Pathway Figure Optical Character Recognition, )
PMC2716801__F1: ACO2, ECHS1, PDK1, TIGAR
  Schematic illustration of the Warburg effect in tumor cells and in early asymptomatic endothelial cell dysfunction (Pathway Figure Optical Character Recognition, )
PMC3232381__F1: FADD, TRADD, TRAF2
  Tumour necrosis factor receptor 1 (TNFR1) and its signalling pathways (Pathway Figure Optical Character Recognition, )

Collection: PFOCR Pathway Figure Associations 2023
